Transcription factor: ZNF705A (zinc finger protein 705A)
Species: Homo sapiens
Database: ChEA3 tissue library, other lower GI
Content: genes co-expressed with the factor in samples of this tissue

Co-expressed genes (300):
R3HDML, CH17-13I23.3, LY6L, OR8B1P, FAM74A3, FAM187B2P, AC007228.8, PPP1R2P1, NBPF5P, RP11-12A20.11, ANTXRL, TRBV11-1, GS1-600G8.4, AKR1C8, BMS1P21, RP1-172N19.1, RP5-1059H15.1, RBMY2TP, PDZK1P1, CYP4F23P, ST3GAL1P1, AC096579.13, HCG22, BP-2171C21.2, LILRP2,
RP11-23J9.6, SLC25A24P1, SLC6A21P, RP11-1223D19.2, SERPINA15P, ENPP7P7, CTD-2547E10.6, ATXN3L, SLC25A24P2, AC114737.3, LRRC77P, CTXN2, SNX18P26, CEACAM20, CD99P1, PAGE5, RP11-529I21.2, TRGV4, GLUD1P6, TRBV27, CTD-2134P3.2, RP11-345F18.1, CH17-478G19.2, RP11-586K12.13, RP11-885B4.2,
RP11-15B24.3, RPL23AP1, ENPP7P3, RP11-100G15.12, ANTXRLP1, TRGV3, AC130709.1, RP11-402G3.5, XX-FW81066F1.2, AC025263.3, AC073464.7, RP11-440I14.4, OR10Y1P, CPLX3, UBE2L2, RP11-481L19.2, RP11-690I21.3, RP11-343C2.9, UOX, RP11-481L19.3, KRT89P, CCDC179, VENTXP6, HSFY2, MRPS6P2,
OR5BK1P, RP11-84A14.6, HMGN2P20, RP11-382B18.5, RP11-303G3.6, PTMAP4, PKD1L3, SULT1A3, NBPF7P, RP11-495P10.9, MOXD2P, RP5-937E21.8, BMS1P7, NBPF4, RP11-403I13.4, RP11-123K3.4, TRGV1, PGBD4P3, PFN1P3, RP11-403I13.9, API5P2, PFN1P9, RP11-69H7.2, GPR79P, RP4-614O4.11,
RP11-368M16.7, ENPP7P2, RP11-141C7.5, TMEM247, IMPA1P1, TRBV11-3, BTG1P1, RP11-508N22.9, HNRNPA1P7, RP11-128B16.5, AC090958.5, DEFB109B, CTC-479C5.6, HMGN2P47, RP13-210D15.9, RP11-214K3.25, RP11-433C9.3, ZBTB32, RPL23AP51, HMGN2P27, NME2P1, PFN1P4, ZBTB45P1, OOSP1, AC010642.2,
RP11-369J21.13, HCG27, CTC-250P20.2, CCDC196, RPL23AP18, AF213884.1, IGHVII-44-2, DEFB109D, AC005779.2, IFNWP19, TRGV5, HNRNPA1P9, RP11-141C7.2, SNX18P2, PHB1P8, MGAM2, RP11-64D22.5, RP11-454P7.3, RBMY2EP, MALL, OR5BT1P, ENPP7P4, RP11-505K9.4, RP11-83J16.3, C5orf67,
MYH1, SPTLC1P1, RP11-756A22.7, ZNF705EP, HMGN2P35, CDRT15, OR8T1P, FBP2, NIPA2P1, NBPF6, AC027682.1, OR5BA1P, OR2U1P, MYADML2, RP11-157L3.6, AC007283.4, HMGN2P28, BMS1P3, RP11-50E11.2, AP002884.2, HNRNPA1P62, RP11-262H14.11, RP11-1281K21.2, AC093724.2, RP3-465N24.5,
ACTN3, RP11-23J9.7, FAM238A, RNY4P13, RP11-474N8.9, AC213203.1, ACSM4, MT1DP, OR52H2P, RP11-77K12.5, AP1B1P1, OR52V1P, AC073135.8, CICP6, RP11-250H24.2, AC010547.9, ENPP7P1, FOXD3, RPL23AP11, RP11-212P7.1, PRSS51, OR2A1, UBE2Q2P6, RP11-236F9.2, XKR7,
AC007389.1, RP11-741G21.1, ALPP, ACKR5, RP11-550I24.3, PRAC2, RBBP4P2, FMO2, CTD-2012B7.1, RP11-576N17.3, PFN1P6, AC144568.4, FADS2B, RP11-536C10.20, RP11-34H11.3, TRGV2, GOLGA8M, SEC16B, PARP4P3, RP11-55J15.2, SIGLEC6, PTCHD3P1, GS1-259H13.13, IDSP1, FAM25A,
RP11-392E22.5, ZNF839P1, RPS21P4, HNRNPA1P17, TRGV8, AC055876.1, STRIP1, RP11-1221G12.2, AP005242.1, PCBP2P1, SVIL2P, RP11-403P17.5, UBE2L4, XXBAC-BPG181B23.6, ESRRAP2, AC243587.1, HMGN2P5, CYP4F25P, PDXDC1, LMAN1L, PCBP2, RP11-605P22.1, RP4-803A2.2, PPP2R2D, MT1CP,
RP11-574E24.3, CSPG4P13, SMURF2P1, AKR1C7P, KCNJ10, OR6E1P, RP11-215A19.2, RP5-875O13.7, KRTAP5-2, SIGLEC22P, RPS9P1, FAM27B, DNMT3L, CPSF1P1, AP003419.11, RP5-875O13.6, RP11-495P10.10, IL36RN, NLRP3P1, RP11-723O4.3, NUP210P3, RP11-403F21.4, SPDYE18, RP11-727A23.8, AC092573.2,
CALR4P, SIGLEC17P, FAM25G, RP11-478C6.2, AF011889.5, PIK3R6, AC005838.2, CTC-295J13.3, RPSAP41, IGKJ2, PGAM2, CTD-2313N18.7, PTMAP3, FIGNL2, TLX1, CHRNB2, MED28P7, RP11-453E17.3, RP11-98L12.2, RP11-131M6.1, CDRT15P1, PPP1R2, RP11-58C22.1, OR56B4, ABCB1
